# developmental and epileptic encephalopathy 118

Organism: Rattus norvegicus
Source: Alliance of Genome Resources disease annotations
Evidence codes: IEA electronic annotation

A developmental and epileptic encephalopathy that is characterized by early-onset refractory epilepsy, severe global developmental delay usually with absent speech, hypotonia evolving to spastic quadriparesis, nystagmus, cortical visual impairment, and hematologic abnormalities that has material basis in heterozygous mutation in the TMEM63B gene on chromosome 6p21.

Associated genes (1):
- Tmem63b (transmembrane protein 63B): implicated via orthology, IEA based on TMEM63B (Hsa)

Identifier: DOID:0061176
Parent terms: is a autosomal dominant disease; is a developmental and epileptic encephalopathy
